Plum pox virus isolate NAT: curated Gene Ontology annotations
Source: UniProt-GOA
Evidence codes: ISS sequence or structural similarity

host cell cytoplasm (cellular component, GO:0030430)
- P17766 (Genome polyprotein): located in, ISS

host cell cytoplasmic vesicle (cellular component, GO:0044161)
- P17766: located in, ISS

host cell nucleus (cellular component, GO:0042025)
- P17766: located in, ISS
